Organism: Mus musculus
Source: miEAA, miRWalk GO mature

microRNAs (15):
- mmu-mir-10a
- mmu-miR-10a-5p
- mmu-miR-124-3p
- mmu-miR-133a-3p
- mmu-miR-136-5p
- mmu-miR-140-5p
- mmu-miR-190a-5p
- mmu-miR-19b-3p
- mmu-miR-1a-3p
- mmu-miR-206-3p
- mmu-miR-26a-5p
- mmu-miR-29b-3p
- mmu-miR-30a-5p
- mmu-miR-425-5p
- mmu-miR-9-5p

microRNA set: GO0030017 sarcomere
